Transcription factor: ST18 (ST18 C2H2C-type zinc finger transcription factor)
Species: Homo sapiens
Database: ChEA3 tissue library, adipose
Content: genes co-expressed with the factor in samples of this tissue

Co-expressed genes (300):
SLC36A3, JAKMIP2, RGS1, DNAJC5B, FMN1, IFNLR1, RP11-2I17.1, RP11-10L12.2, DMBT1L1, ABCB11, WFDC8, TMEM45B, TMPRSS11D, TNFRSF11A, HNRNPA1P73, RBM43P1, SDS, PDSS1P1, SPATA21, CTB-134H23.3, ELAVL4, KCNE1, MARK3P1, LRRTM4, FCGBP,
RP11-390P2.2, LRRC18, RAD17P2, MTND5P12, RP11-473O4.1, GSTA9P, RP11-17E4.1, RP11-47G11.2, GABRB2, RP11-346C16.2, RBM22P4, AC010287.1, NLRP8, TMEM236, DOCK8-AS1, DUTP1, RP13-128O4.3, RP11-460G11.2, ARHGAP42P5, RP4-701O16.5, KLHL6, MTND4LP30, FSD2, TMPRSS11A, RP11-560B16.5,
CALN1, BCL2L14, CACYBPP1, CORO2A, KHDC1, RP11-315D13.1, SCN10A, RPL7P52, CTD-2353N24.1, FCF1P3, RPL7P39, PIPOX, MTND1P11, LINC03042, RP11-345J4.3, MTND5P14, SUMO2P6, HOATZ, IFNA5, RP11-347C12.3, ST14, CBX3P1, HMGB1P8, NOS2P3, PRELID3BP4,
AC073551.1, POM121L14P, PLA2G2C, ATP1B4, XXBAC-BCX105G6.12, PHOX2A, RP11-225N10.3, ZG16, ARL11, SLCO5A1, SPACA1, RP11-59H7.1, AC068044.1, ASB18, PGBP, YRDCP1, MS4A5, RPEP3, RP11-584P21.4, IPMKP1, RP11-514O12.4, CCDC74BP1, GRK7, RP1-203P18.1, ELOA3BP,
TBC1D8, RP11-270F18.2, RP11-687F6.4, HSF5, PTPN2P1, RP11-422P24.9, GLYATL1P1, DLEU7, CTC-311G1.1, TM4SF19-DYNLT2B, CCDC88A, BANF1P3, NPM1P32, BTBD17, CTC-571O20.1, RP11-182I10.1, RP11-885L14.1, TFEC, RP11-648O15.1, RP4-566D2.1, LRRC37A9P, RP11-646I19.1, CTD-2110K23.1, CAGE1, RP11-809N15.3,
KCNG3, HSFY1, ASB11, RP11-476C8.2, ACKR2, CTC-539A10.7, PGAM1P5, RP11-504P24.5, RP11-172F4.2, OSTCP8, MERTK, CCNG1P1, IYD, GPRIN3, C19orf48P, LY6G5C, RP11-20I23.3, RPS7P5, AC007229.3, NCMAP, FTLP1, ARTN, GPR82, NPM1P34, RP11-263K19.8,
RP11-744K17.8, AC110926.4, EXD1, RPL17P33, AC011406.2, AL354828.2, POU6F2, RP4-687K1.2, CYP3A43, POM121B, ACER1, GSG1, KRT36, DKC1, TMPRSS15, GPR183, IZUMO2, GAPDHP76, AC079922.2, SLC13A5, EIF2S2P5, PARP15, PGAM1P11, MSR1, EFCAB8,
CD163, RP11-249L21.4, DDX55P1, PCLAF, QRSL1P3, OR7E94P, FLT3, SLC35E3, ZNF638, HSPD1P16, OXGR1, RP11-468E2.6, PHACTR2P1, TNFRSF9, MS4A7, SH2D6, DMXL2, RP11-292B8.2, RP11-624D20.1, RPS24P8, NIP7P3, RP11-803B1.2, C5AR2, AC138645.2, RP11-169L17.3,
GLRA3, SLC7A7, NBPF17P, LCN1P1, KMO, UPB1, CA15P1, RETN, RP11-296P7.4, ZNF843, MRPL37P1, RPL15P20, RP11-209A2.1, BNIP3P40, CASP16P, RP11-874G11.1, OR51F2, UBE2V1P2, RP11-270C12.3, RP11-11M20.2, FAM227A, AGBL1, P2RX5-TAX1BP3, CLLU1, KYNU,
PCDHA9, SFT2D2, KCTD19, RP11-20O24.1, GCNT7, RP4-633I8.3, RP11-820K3.3, SLC4A8, OLA1P3, TDRD3, RNFT2, FBXL18, GYG2P1, NCKAP1L, SETP4, CTD-2522E6.4, RP11-449H3.1, PAEP, RP11-382D8.5, IDO2, RASSF6, ADORA3, DENND4C, USP9YP3, C2orf81,
SLC28A2, RP5-1000K24.2, SH2D3A, MAST1, SPIB, EGLN3P1, CHRNB4, RP11-208P4.1, SAPCD2P3, MYOM3, TERB1, ADAM3A, LRRC36, CYB5R5, B3GNT6, METTL21AP1, AP006285.1, AP006285.2, COX6CP1, PSG10P, AL023806.1, CA5A, AP005901.1, ADGRE2, AC111200.2,
SLC5A5, CHRNA3, ACOXL, LYPD5, IGSF11, TFR2, CCDC150, CD84, AL354828.1, RIMKLA, PRORY, RP11-925D8.3, GLB1L3, MAGIX, P2RX7, RP11-44D5.1, GDI2P2, IL10, HELB, WDFY4, OPHN1, STMND1, RP11-526A4.1, NPM1P33, C4orf36
